Artery - Coronary Male 40-49
Homo sapiens, Enrichr library GTEx Tissues V8 2023

Set type: genes expressed above or below average in a tissue or tissue sample
Resource: https://gtexportal.org/home/

Up-regulated or higher (83):
AEBP1 ANTXR1 ARL4AP5 ASPN BGN C1orf54 C1QTNF1 C1QTNF2 CCDC3 CCL19 CD151 CDH13 CFH CMKLR1 COL18A1 COXFA4L2 CPXM2 CRIP1 ECM2 EDIL3 EFEMP1 FBLIM1 FMOD FOXS1 FPR3
GJA5 GLIS2 GPR34 HAPLN1 HAPLN3 HEYL ID4 IGFBP2 IGFBP7 ITGB5 IZUMO1R KCNA5 KCNK15 KCNT2 LGR6 LRRC17 LTBP1 LTBP2 MAP3K7CL MFAP4 MFGE8 MGP MMP23B MSC MSR1
MTHFD1L MYO1D NTF3 OGN OLFML2B OMD P4HA3 PDGFA PLA2G5 PPP1R14A PRDM16 PRKG1 PTGIS RASL11A SCARF2 SLAMF8 SPINK13 ST6GAL2 SUGCT SULF1 TBX18 TBX2 TBXA2R TGM2 THBS2
TIMP1 TIPE3 TNFRSF11B TNFSF12 TRABD2B VCAN VMO1 WFDC1
